# Medullary cystic kidney disease 1

Organism: Homo sapiens
Source: Enrichr library DisGeNET
Set type: genes associated with a disease
Resource: https://www.disgenet.org

Genes (9):
CCT3 HNF1B INVS MLYCD MUC1 NPHP3 SCAMP3 SLC22A12 UMOD
